Gene set: MP:0003244 loss of dopaminergic neurons
Species: Mus musculus
Database: Enrichr library MGI Mammalian Phenotype 2017
Set type: genes associated with a phenotype

Genes (9):
- Grn (granulin)
- Id2 (inhibitor of DNA binding 2)
- Nr4a2 (nuclear receptor subfamily 4, group A, member 2)
- Park7 (Parkinson disease (autosomal recessive, early onset) 7)
- Pitx3 (paired-like homeodomain transcription factor 3)
- Prkn (parkin RBR E3 ubiquitin protein ligase)
- Slc6a3 (solute carrier family 6 (neurotransmitter transporter, dopamine), member 3)
- Tgfb3 (transforming growth factor, beta 3)
- Vps35 (VPS35 retromer complex component)
